Phenotype: dextrocardia
Species: Mus musculus
Database: Mouse Genome Informatics, Mammalian Phenotype annotations of single-gene genotypes
Description: congenital defect in which the heart is located on the right side of the thorax instead of on the left side (levocardia, the normal position)
Identifier: MP:0000644
Parent terms: is a abnormal heart position or orientation

Genes whose perturbation gives this phenotype (70):
- Anks6 (ankyrin repeat and sterile alpha motif domain containing 6): Anks6<b2b1801.1Clo>/Anks6<b2b1801.1Clo>
- Pcsk5 (proprotein convertase subtilisin/kexin type 5): Pcsk5<vcc>/Pcsk5<vcc> PMID:18519639; Pcsk5<tm2.1Prat>/Pcsk5<vcc> PMID:18519639; Pcsk5<b2b585Clo>/Pcsk5<b2b585Clo>; 1 more
- Pkd1l1 (polycystic kidney disease 1 like 1): Pkd1l1<rks>/Pkd1l1<rks> PMID:21307093
- Mgrn1 (mahogunin, ring finger 1): Mgrn1<md-nc>/Mgrn1<md-nc> PMID:17075880; Mgrn1<md-2J>/Mgrn1<md-2J> PMID:17075880
- Dnai1 (dynein axonemal intermediate chain 1): Dnai1<b2b284Clo>/Dnai1<b2b284Clo>; Dnai1<b2b1526Clo>/Dnai1<b2b1526Clo>
- Pcsk6 (proprotein convertase subtilisin/kexin type 6): Pcsk6<tm1Rob>/Pcsk6<tm1Rob> PMID:10809672
- lrm2: lrm2/lrm2 PMID:19235720
- Drc1 (dynein regulatory complex subunit 1): Drc1<b2b1654Clo>/Drc1<b2b1654Clo>; Drc1<b2b2237Clo>/Drc1<b2b2237Clo>
- b2b227Clo: b2b227Clo/b2b227Clo
- gpg2: gpg2/gpg2 PMID:19235720
- Dynll1 (dynein light chain LC8-type 1): Dynll1<Gt(EUCE0287d04)Hmgu>/Dynll1<Gt(EUCE0287d04)Hmgu> PMID:25294941
- Dnah11 (dynein, axonemal, heavy chain 11): Dnah11<lrm3>/Dnah11<lrm3> PMID:19235720; Dnah11<b2b598Clo>/Dnah11<b2b598Clo>; Dnah11<b2b1279Clo>/Dnah11<b2b1279Clo>; 4 more
- Nat8f5 (N-acetyltransferase 8 (GCN5-related) family member 5): Nat8f5<b2b1702.1Clo>/Nat8f5<b2b1702.1Clo>
- Cplane2 (ciliogenesis and planar polarity effector 2): Cplane2<b2b2827Clo>/Cplane2<b2b2827Clo>
- Acvr2b (activin receptor IIB): Acvr2b<tm1Enl>/Acvr2b<tm1Enl> PMID:9242489
- Odad4 (outer dynein arm complex subunit 4): Odad4<em#Omra>/Odad4<em#Omra> PMID:27486780
- Dnaaf4 (dynein axonemal assembly factor 4): Dnaaf4<b2b811.1Clo>/Dnaaf4<b2b811.1Clo> PMID:23872636; Dnaaf4<tm1.2Jjlo>/Dnaaf4<tm1.2Jjlo> PMID:23872636; b2b811Clo/b2b811Clo
- Foxj1 (forkhead box J1): Foxj1<tm1Bph>/Foxj1<tm1Bph> PMID:9739041; Foxj1<tm1Slb>/Foxj1<tm1Slb> PMID:10873152; Foxj1<tm1.1(cre/ERT2/GFP)Htg>/Foxj1<tm1.1(cre/ERT2/GFP)Htg> PMID:37158461
- Psme4 (proteasome (prosome, macropain) activator subunit 4): Psme4<b2b1508Clo>/Psme4<b2b1508Clo>
- Rfx3 (regulatory factor X, 3 (influences HLA class II expression)): Rfx3<tm1.1Wrth>/Rfx3<tm1.1Wrth> PMID:15121860; Rfx3<tm2.1Wrth>/Rfx3<tm2.1Wrth> PMID:15121860
- Pkd2 (polycystin 2, transient receptor potential cation channel): Pkd2<lrm4>/Pkd2<lrm4> PMID:19235720; Pkd2<lrm4>/Pkd2<lrm4> PMID:21307093
- Dnaaf11 (dynein axonemal assembly factor 11): Dnaaf11<tm1.2Hmd>/Dnaaf11<tm1.2Hmd> PMID:27353389
- Enkur (enkurin, TRPC channel interacting protein): Enkur<tm1Hmf>/Enkur<tm1Hmf> PMID:29257953
- Megf8 (multiple EGF-like-domains 8): Megf8<hlb611>/Megf8<hlb611> PMID:19218456; Megf8<hlb611>/Megf8<hlb611> PMID:18043505; Megf8<b2b288Clo>/Megf8<b2b288Clo>; 2 more
- Cited2 (Cbp/p300-interacting transactivator, with Glu/Asp-rich carboxy-terminal domain, 2): Cited2<tm1Bha>/Cited2<tm1Bha> PMID:15475956
- Zic3 (zinc finger protein of the cerebellum 3): Zic3<tm1Bca>/Y PMID:23184148; Zic3<tm1Bca>/Zic3<tm1Bca> PMID:23184148; Zic3<tm1Jwb>/Zic3<tm1Jwb> PMID:17127413; 1 more
- Rpgrip1l (Rpgrip1-like): Rpgrip1l<tm1Urt>/Rpgrip1l<tm1Urt> PMID:17553904
- Daw1 (dynein assembly factor with WDR repeat domains 1): Daw1<b2b1116Clo>/Daw1<b2b1116Clo>; Daw1<b2b1584Clo>/Daw1<b2b1584Clo>
- b2b2696Clo: b2b2696Clo/b2b2696Clo
- Lefty2 (left-right determination factor 2): Lefty2<tm2Hmd>/Lefty2<tm2Hmd> PMID:11703930
- Ciroz (ciliated left-right organizer protein containing ZP-N domains): Ciroz<b2b1167Clo>/Ciroz<b2b1167Clo> PMID:39753129
- Pierce1 (piercer of microtubule wall 1): Pierce1<Gt(OST3440)Lex>/Pierce1<Gt(OST3440)Lex> PMID:27305836
- gpg3: gpg3/gpg3 PMID:19235720
- b2b1519Clo: b2b1519Clo/b2b1519Clo
- b2b1456Clo: b2b1456Clo/b2b1456Clo
- gpg5: gpg5/gpg5 PMID:19235720
- Foxh1 (forkhead box H1): Foxh1<b2b2662Clo>/Foxh1<b2b2662Clo>
- lrm1: lrm1/lrm1 PMID:19235720
- Fgf10 (fibroblast growth factor 10): Fgf10<tm1Ska>/Fgf10<tm1Ska> PMID:16687131
- b2b2025Clo: b2b2025Clo/b2b2025Clo
- b2b2350Clo: b2b2350Clo/b2b2350Clo
- Dnah5 (dynein, axonemal, heavy chain 5): Dnah5<hlb612>/Dnah5<hlb612> PMID:18037990; Dnah5<b2b016Clo>/Dnah5<b2b016Clo>; Dnah5<b2b002Clo>/Dnah5<b2b002Clo>; 7 more
- Bicc1 (BicC family RNA binding protein 1): Bicc1<b2b222Clo>/Bicc1<b2b222Clo>
- B9d1 (B9 protein domain 1): B9d1<tm1a(EUCOMM)Wtsi>/B9d1<tm1a(EUCOMM)Wtsi> PMID:21763481
- b2b2821Clo: b2b2821Clo/b2b2821Clo
- Ccdc39 (coiled-coil domain containing 39): Ccdc39<b2b1304Clo>/Ccdc39<b2b1304Clo>; Ccdc39<b2b1735Clo>/Ccdc39<b2b1735Clo>; Ccdc39<b2b2025.1Clo>/Ccdc39<b2b2025.1Clo>
- Odad3 (outer dynein arm docking complex subunit 3): Odad3<b2b1885Clo>/Odad3<b2b1885Clo>
- b2b1146Clo: b2b1146Clo/b2b1146Clo
- b2b1700Clo: b2b1700Clo/b2b1700Clo
- Cfap45 (cilia and flagella associated protein 45): Cfap45<em1Hmd>/Cfap45<em1Hmd> PMID:33139725
- Pitx2 (paired-like homeodomain transcription factor 2): Pitx2<tm1Jfm>/Pitx2<tm1Jfm> PMID:10499585; Pitx2<tm1Rsd>/Pitx2<tm1Rsd> PMID:10499586; Pitx2<tm1Hmd>/Pitx2<tm1Hmd> PMID:16835440
- Zic2 (zinc finger protein of the cerebellum 2): Zic2<iso>/Zic2<iso> PMID:29992973
- gpg1: gpg1/gpg1 PMID:19235720
- Invs (inversin): Invs<inv>/Invs<inv> PMID:9664638; Invs<inv>/Invs<inv> PMID:16325766
- Cntrl (centriolin): b2b1468Clo/b2b1468Clo
- b2b2059Clo: b2b2059Clo/b2b2059Clo
- Mosmo (modulator of smoothened): Mosmo<em1Rroh>/Mosmo<em1Rroh> PMID:34486668
- Gdf1 (growth differentiation factor 1): Gdf1<tm1Sjl>/Gdf1<tm1Sjl> PMID:10700179
- Odad2 (outer dynein arm docking complex subunit 2): Odad2<b2b643Clo>/Odad2<b2b643Clo> PMID:23849778; Odad2<b2b227.1Clo>/Odad2<b2b227.1Clo>
- Dema1 (DPM1 ER membrane anchor 1): 1700093K21Rik<b2b3025Clo>/1700093K21Rik<b2b3025Clo>
- b2b2696.1Clo: b2b2696.1Clo/b2b2696.1Clo
- Cfc1 (cryptic, EGF-CFC family member 1): Cfc1<tm1Cbm>/Cfc1<tm1Cbm> PMID:10574770; Cfc1<tm1Mms>/Cfc1<tm1Mms> PMID:10521397
- Cc2d2a (coiled-coil and C2 domain containing 2A): Cc2d2a<tm1Asw>/Cc2d2a<tm1Asw> PMID:24947469
- Dnaaf3 (dynein, axonemal assembly factor 3): Dnaaf3<b2b1739Clo>/Dnaaf3<b2b1739Clo>
- b2b1801Clo: b2b1801Clo/b2b1801Clo
- l11Jus16: l11Jus16/l11Jus16 PMID:20511334
- gpg4: gpg4/gpg4 PMID:19235720
- Dnaaf2 (dynein, axonemal assembly factor 2): Dnaaf2<tm1.1Mkis>/Dnaaf2<tm1.1Mkis> PMID:23525783
- Mks1 (MKS transition zone complex subunit 1): Mks1<hlb614>/Mks1<hlb614> PMID:21045211; Mks1<tm1a(EUCOMM)Wtsi>/Mks1<tm1a(EUCOMM)Wtsi> PMID:23454480
- Gas2l2 (growth arrest-specific 2 like 2): Gas2l2<tm1a(KOMP)Wtsi>/Gas2l2<tm1a(KOMP)Wtsi> PMID:30665704
